regulation of organ growth (GO:0046620)
Caenorhabditis elegans, WormEnrichr library GO Biological Process GeneRIF Predicted zscore

Set type: genes predicted for the term from their co-expression with genes already linked to it

Genes (200):
kal-1 tsp-17 F26F12.3 pros-1 ceh-34 twf-2 W06H8.6 nhr-25 eva-1 puf-9 shn-1 cdh-9 apb-1 dsh-1 ceh-48 K01A2.3 let-526 F33G12.6 jmjd-3.1 ptp-1 F54E4.3 nhr-4 C17H11.6 atf-6 cwn-2
epn-1 lin-66 T09B4.5 W03G11.4 F47G4.4 magu-4 unc-83 T28F4.1 scpl-3 ceh-6 atgp-1 tlp-1 asd-2 pptr-1 ncx-3 dhcr-7 tbx-2 ddr-2 F35D2.3 faxc-1 unc-5 ced-11 dct-1 Y67D8C.9 syg-2
dgn-1 T19C3.4 marc-4 arrd-25 pha-4 elt-3 T14B1.1 let-60 egl-44 ebax-1 C44H9.7 madd-2 ttx-1 lron-11 R148.5 nhr-32 ptp-3 C02B10.3 F57G12.1 F10G8.8 ZK484.3 F46H5.4 goa-1 daf-19 dpy-21
sym-2 flcn-1 hlb-1 sup-37 K09F5.6 C05A9.2 grdn-1 C34F6.9 C05E11.3 agr-1 lrch-1 nhr-46 scd-1 Y119C1B.10 cutl-28 pat-9 rabr-1 sax-3 ftt-2 F20C5.6 set-19 mec-8 mig-15 F58H1.5 skr-21
gldi-4 ncam-1 rgl-1 miz-1 ceh-20 R03H10.2 lit-1 plx-2 pmk-3 sdn-1 spc-1 K04B12.2 unc-6 cey-1 dyf-7 C35E7.4 F59C12.3 din-1 cst-1 lin-17 inx-5 unc-62 R02D5.1 mig-10 clc-6
ttbk-7 elt-6 W04A8.4 igcm-3 ina-1 vab-3 alg-1 egl-30 ugt-50 T02E9.5 let-19 nhr-49 toca-1 mig-2 ZK512.1 T19C4.1 C16H3.3 F11D5.1 hbl-1 ags-3 dpy-27 attf-4 dip-2 B0353.1 Y110A2AL.4
somi-1 hlh-30 rho-1 unc-115 irx-1 syd-2 bed-2 hpk-1 F38B6.6 pqn-53 bam-2 apl-1 ttyh-1 atf-2 smp-1 unc-129 dep-1 eri-12 snf-1 nsy-4 kin-20 bath-38 dlg-1 fkb-7 gmeb-1
mps-2 nlr-1 frm-2 zfp-1 cfz-2 F57A8.1 sfrp-1 zag-1 ldb-1 efn-2 F14B4.1 zig-10 F53B3.5 nra-3 syd-9 magu-2 lin-59 F52G3.1 C11E4.6 nsy-1 epc-1 ZK287.1 afd-1 lgl-1 M03D4.4
